Organism: Macaca mulatta
Source: Gene Ontology annotations
Aspect: molecular function
Evidence codes: IEA electronic annotation

Genes annotated directly (1):
- EPHX2 (epoxide hydrolase 2): enables, IEA

GO term: 10-hydroxy-9-(phosphonooxy)octadecanoate phosphatase activity
Catalysis of the reaction: (9S,10S)-10-hydroxy-9-(phosphonooxy)octadecanoate + H2O = (9S,10S)-9,10-dihydroxyoctadecanoate + phosphate.
Identifier: GO:0033885
Synonyms: (9S,10S)-10-hydroxy-9-(phosphonooxy)octadecanoate phosphohydrolase activity
Parent terms: is a phosphatase activity
